Organism: Rattus norvegicus
Source: Rat Genome Database Pathway Ontology annotations
Evidence codes: IEA electronic annotation

Genes annotated directly: IEA from KEGG (153):
Capn1, Sec13, Mapk10, Syvn1, Mapk8, Bcl2, Ube2e2, Sec62, Hspa1a, Dnajc5b, Sec61b, Uggt1, Rnf5, Hspa1l, Ube4b, Ero1a, Ube2d1, Tusc3, Dnajc10, Sec31b, Ube2d2, Stub1, Bak1, Ppp1r15a, Hspa2,
Sar1b, Edem3, Rpn2, Rpn1, Lman2, Lman1, Ganab, Nsfl1c, Ssr4, Mbtps2, Ddit3, Ero1b, Sec61g, Ckap4, Sec61a2, Dnajc5g, Preb, Ngly1, Cryaa, Ube2d3, Traf2, Sil1, Edem2, Ube2g1, Ssr1,
Ubqln2, Dnajb2, Casp12, Marchf6, P4hb, Man1a1, Bag2, Atf6, Hspa1b, Sec61a1, Dnajc5, Ubqln4, Eif2ak1, Hsph1, Ube2e3, Hspbp1, Mbtps1, Lman1l, Hspa5, Sec63, Skp1, Yod1, Eif2ak3, Hyou1, Man1a2,
Nploc4, Sel1l, Ube2j1, Fbxo6, Wfs1, Sec31a, Ube2d2b, Herpud1, Derl3, Os9, Map2k7, Man1b1, Man1c1, Dnajb1, Eif2ak4, Stt3a, Derl1, Ube2j2, Bcap31, Ssr2, Ddost, Dnajb11, Atf6b, Tram1, Ubqln1,
Nfe2l2, Sec24c, Bag1, Erlec1, Sec24a, Dnajb12, Dnaja2, Atf4, Hspa8, Calr, Edem1, Sec23a, Hsp90aa1, Vcp, Mapk9, Sec24b, Amfr, Dad1, Pdia3, Ubqln3, Xbp1, Eif2s1, Prkcsh, Prkn, Hspa4l,
Ubqlnl, Plaa, Erp29, Ssr3, Hsp90b1, Dnaja1, Ufd1, Bax, Pdia4, Rad23b, Sar1a, Fbxo2, Hsp90ab1, Capn2, Atxn3, Stt3b, Cryab, Rrbp1, Ube2g2, Ern1, Rbx1, Cul1, Dnajc3, Eif2ak2, Pdia6,
Rad23a, Canx, Ubxn6

Pathway: Endoplasmic Reticulum-associated degradation pathway
In the endoplasmic reticulum, correctly-folded proteins are targeted for further export whereas misfolded proteins are retained and targeted for degradation.
Identifier: PW:0000638
Parent terms: is a protein degradation pathway; part of protein secretory pathway
